GO term: mitochondrial electron transport, cytochrome c to oxygen
Species: Danio rerio
Database: Gene Ontology annotations
Description: The transfer of electrons from cytochrome c to oxygen that occurs during oxidative phosphorylation, mediated by the multisubunit enzyme known as complex IV.
Identifier: GO:0006123
Parent terms: is a aerobic electron transport chain; part of mitochondrial ATP synthesis coupled electron transport
Aspect: biological process
Evidence codes: IBA biological aspect of ancestor; IEA electronic annotation

Genes annotated directly (5):
- cycsb (cytochrome c, somatic b): involved in, IBA
- cox6c (cytochrome c oxidase subunit 6C): involved in, IBA; IEA
- cox4i1l (cytochrome c oxidase subunit 4I1, like): involved in, IEA; IBA
- mt-co3 (cytochrome c oxidase III, mitochondrial): involved in, IBA
- cox5ab (cytochrome c oxidase subunit 5Ab): involved in, IEA; IBA

Genes annotated directly: involved in, IEA (8):
cox5bb cox7a1 cox7a2b cox7a2l cox8a cox8b si:ch211-226l4.6 si:dkey-85n7.8
